Dandy-Walker syndrome
Drosophila melanogaster, Alliance of Genome Resources disease annotations

A cerebellar disease that is characterized by hypoplasia and upward rotation of the cerebellar vermis and cystic dilation of the fourth ventricle.

Identifier: DOID:2785
Synonyms: atresia of foramina of Magendie and Luschka; Dandy-Walker complex; Dandy-Walker deformities; Dandy-Walker deformity; DWS; familial Dandy-Walker syndrome
Parent terms: is a hydrocephalus; is a syndrome; is a cerebellar disease; is a Nervous System Malformations
Child terms with annotated genes: Ritscher-Schinzel syndrome (4); syndromic X-linked intellectual disability 5 (1)
Evidence codes: IEA electronic annotation

Associated genes (2):
- L (Lobe): implicated via orthology, IEA based on Zfp423 (Mmu)
- opa (odd paired): implicated via orthology, IEA based on Zic1 (Mmu), Zic4 (Mmu)

Further genes annotated to more specific terms (5):
- AP-1sigma (Adaptor Protein complex 1, sigma subunit)
- CG8202 (uncharacterized protein)
- CG9951 (uncharacterized protein)
- CRMP (Collapsin Response Mediator Protein)
- Strump (Strumpellin)
